Organism: Homo sapiens
Source: Probes & Drugs

Targets (5):
- NR1H2 (nuclear receptor subfamily 1 group H member 2): cellular pActivity 6.65
- NR1H3 (nuclear receptor subfamily 1 group H member 3): biochemical pActivity 8.02; cellular pActivity 6.62
- PPARA (peroxisome proliferator activated receptor alpha): biochemical pActivity 5.88
- PPARD (peroxisome proliferator activated receptor delta): biochemical pActivity 6.18
- PPARG (peroxisome proliferator activated receptor gamma): biochemical pActivity 6.17

Compound: WAY-254011
